# Bach2 (BTB and CNC homology, basic leucine zipper transcription factor 2) (part 3 of 5)

Organism: Mus musculus
Source: UniBind robust binding sites
Method: ChIP-seq peaks with a well-placed motif match, within 1000 bases of a transcription start site; from most of the collection's experiments

Genes with a site, most supported first, continued:
Pitpnm1, Tmem134, Aip, ENSMUSG00000097233, Ssh3, Grk2, Kdm2a, Lrfn4, Rce1, Top6bl, Rbm4b, Rbm14, Gm21992, Ctsf, B4gat1, Gm50388, Cd248, Rab1b, Pacs1, Sf3b2, Gm50203, ENSMUSG00000118263, Cst6, Eif1ad, Banf1,
Drap1, AI837181, Ccdc85b, Efemp2, Snx32, Ovol1, ENSMUSG00000117861, Ap5b1, Kat5, Map3k11, Pcnx3, Ehbp1l1, Gm16538, Fam89b, Tigd3, Pola2, Znhit2, Tm7sf2, Cdca5, Zfpl1, Snx15, Ppp2r5b, Ehd1, Gm14963, Cdc42bpg,
Map4k2, Nrxn2, Gm14965, Ccdc88b, Prdx5, Trmt112, Gpr137, Bad, Vegfb, Macrod1, Naa40, Rcor2, Spindoc, ENSMUSG00000099923, Atl3, Plaat5, ENSMUSG00000118280, Tmem179b, Taf6l, Hnrnpul2, Ubxn1, Ints5, Eml3, Rom1, Mta2,
Incenp, ENSMUSG00000118100, Gm50324, Rab3il1, Fads3, Fads1, Myrf, Dagla, Lrrc10b, Sdhaf2, Cpsf7, Ddb1, Tkfc, Vps37c, Cd5, Tmem132a, Prpf19, Zp1, ENSMUSG00000099757, Mrpl16, Osbp, Fam111a, ENSMUSG00000086213, Tle4, Psat1,
Cep78, C130060C02Rik, Gnaq, Vps13a, ENSMUSG00000046388, Prune2, Rfk, Carnmt1, C730002L08Rik, Gda, Cemip2, 2410080I02Rik, Klf9, Apba1, Pgm5, Kank1, Vldlr, Pum3, Glis3, Plpp6, Spata6l, Ak3, Jak2, Plgrkt, ENSMUSG00000117964,
Ric1, A930007I19Rik, Brd10, Ranbp6, Uhrf2, Gldc, Sgms1, Sgms1os1, Atad1, Pten, Rnls, Ankrd22, Lipa, Ifit2, Slc16a12, Pank1, Pcgf5, ENSMUSG00000087783, Ppp1r3c, Tnks2, Marchf5, Cpeb3, Gm38345, Exoc6, Cep55,
ENSMUSG00000069554, Slc35g1, Hells, Aldh18a1, Ccnj, Zfp518a, Mir8092, Pik3ap1, Lcor, Arhgap19, Frat1, Rrp12, Pgam1, Zdhhc16, Exosc1, Marveld1, Zfyve27, Sfrp5, Golga7b, Crtac1, Gm16244, Slc25a28, BC037704, Cutc, Cox15,
Chuk, Bloc1s2, Sec31b, Mrpl43, Twnk, Btrc, ENSMUSG00000114673, Npm3, Gm15491, Hps6, Pprc1, Nolc1, Pitx3, Nfkb2, 4833438C02Rik, Slc68a1, Arl3, Sfxn2, Nt5c2, Ina, Taf5, Neurl1a, Slk, Cfap43, Gsto2,
ENSMUSG00000092966, Itprip, Dusp5, Gm50394, Smc3, Rbm20, Adra2a, Gpam, ENSMUSG00000118099, Zdhhc6, Vti1a, Tcf7l2, Dclre1a, Nhlrc2, Vwa2, Ablim1, Fhip2a, B230217O12Rik, Trub1, Eno4, Shtn1, Pdzd8, Rab11fip2, ENSMUSG00000091378, ENSMUSG00000043623,
Fam204a, Eif3a, Fam171a1, Meig1, Prpf18, Bend7, Mcm10, Camk1d, Sec61a2, ENSMUSG00000085818, Proser2, Taf3, ENSMUSG00000103570, Prkcq, Gm37851, Gm13293, 8030442B05Rik, Pfkfb3, Gm37975, Rbm17, Gm37811, St8sia6, Hacd1, Cacnb2, ENSMUSG00000075525,
Skida1, ENSMUSG00000086340, 4930426L09Rik, Pip4k2a, Ptf1a, Gad2, Pdss1, ENSMUSG00000069136, Abi1, Yme1l1, Mastl, Psd4, Ehmt1, Arrdc1, Pnpla7, Mrpl41, Nsmf, ENSMUSG00000092845, Tprn, Grin1, Sapcd2, Abca2, Traf2, Ajm1, Rabl6,
Camsap1, Ubac1, Nacc2, Qsox2, Gpsm1, Dnlz, ENSMUSG00000086779, Snapc4, Gm20532, Agpat2, Med22, Rpl7a, Gm23969, Cacfd1, Slc2a6, Vav2, Brd3os, Wdr5, Rxra, Col5a1, ENSMUSG00000085766, Mrps2, Ralgds, Tsc1, Cfap77,
Ttf1, Setx, Ntng2, 6530402F18Rik, Rapgef1, Coq4, Trub2, Slc27a4, Gle1, Dync2i2, Set, Zdhhc12, Endog, Spout1, Kyat1, Nup188, Dolk, Dolpp1, Ier5l, Tor1b, Tor1a, Fnbp1, Ncs1, Abl1, Gm13427,
LOC139307843, Fibcd1, Aif1l, Nup214, Pomt1, ENSMUSG00000086216, Uck1, Golga2, Dnm1, Pip5kl1, ENSMUSG00000075405, Fpgs, Tor2a, Stxbp1, ENSMUSG00000085397, Niban2, Gm13523, Lrsam1, Rpl12, Slc2a8, ENSMUSG00000085087, Zbtb34, Zbtb43, Pbx3, Mapkap1,
Gapvd1, Hspa5, Psmd5, Gm13448, Gsn, ENSMUSG00000081421, Dab2ip, Ttll11, Morn5, Ndufa8, Mrrf, Rbm18, Rabgap1, Zbtb26, Strbp, Nr6a1, Rpl35, Golga1, Ppp6c, Arhgap15os, Zeb2, Gm13481, Acvr2a, Orc4, Mbd5,
Epc2, Kif5c, Lypd6b, Lypd6, Rbm43, Cacnb4, Gpd2, ENSMUSG00000054181, Acvr1c, Pkp4, Tanc1, Wdsub1, Cd302, Grb14, Galnt3, Gm28638, Cers6, Spc25, Lrp2, Ppig, Klhl23, Ubr3, Gorasp2, Gm26558, Tlk1,
Dync1i2, Dlx2, Itga6, Pdk1, Map3k20, Gpr155, ENSMUSG00000087176, Atp5mc3, Lnpk, ENSMUSG00000087205, Hoxd1, Mtx2, Agps, Pde11a, Osbpl6, Prkra, Sestd1, Cwc22, Ube2e3, Itprid2, Nup35, Fam171b, Slc43a1, Ssrp1, P2rx3,
Fnbp4, Mtch2, Kbtbd4, Ndufs3, Celf1, Madd, Arfgap2, Lrp4, Ckap5, Ambra1, Gm9821, Mir6999, Dgkz, ENSMUSG00000087018, Pex16, Slc35c1, Chst1, Syt13, Tspan18, Alx4, Ext2, Gm13889, Hsd17b12, Ttc17, 2810002D19Rik,
Iftap, Prr5l, Commd9, Ldlrad3, Slc1a2, Cd44, Apip, Pdhx, Abtb2, Nat10, Fbxo3, 4931422A03Rik, A930018P22Rik, D430041D05Rik, Hipk3, Tcp11l1, Depdc7, Prrg4, Eif3m, Lin7c, Lgr4, Ccdc34, Slc12a6, ENSMUSG00000096764, Katnbl1,
Arhgap11a, Gjd2, Gjd2os, Zfp770, Dph6, Gm13972, Gpr176, Bmf, Inafm2, Disp2, Knstrn, Gchfr, Rhov, Vps18, Dll4, Gm14207, Chac1, Chp1, Exd1, Oip5os1, Nusap1, Oip5, Rtf1, Itpka, Ltk,
Rpap1, Gm28042, ENSMUSG00000087458, Jmjd7, Vps39, Snap23, Ubr1, Mapda, Lcmt2, Tubgcp4, Zscan29, Trp53bp1, Map1a, Gm14978, Ppip5k1, Frmd5, Golm2, Gm14019, Ctdspl2, Mageb3, Spg11, Gatm, Coxfa4l3, Slc30a4, Sqor,
Myef2, Dut, Shc4, Eid1, Cops2, Galk2, Atp8b4, Slc27a2, Gabpb1, ENSMUSG00000098024, Usp8, Stard7, ENSMUSG00000103957, Dusp2, Astl, Kcnip3, Mtln, Bub1, Tmem87b, Ttl, ENSMUSG00000087151, Ckap2l, Gm14023, Stk35, Nop56,
Ebf4, Cpxm1, Vps16, Pced1a, Ubox5, Fastkd5, Slc4a11, Cenpb, Spef1, Cdc25b, Pank2, Smox, 5330413P13Rik, Prnp, Prn, Rassf2, Tmem230, Pcna, ENSMUSG00000087377, Cds2, Gpcpd1, AU019990, Chgb, Mcm8, Trmt6,
Mkks, Slx4ip, Gm56450, Ism1, Macrod2, Snrpb2, Dstn, Snx5, Mgme1, Dtd1, Naa20, Insm1, Ralgapa2, ENSMUSG00000086509, Gm25866, Nxt1, Cst7, Apmap, Acss1, E130215H24Rik, Abhd12, Ninl, Nsfl1c, Tbc1d20, Rbck1,
Sox12, H13, Dusp15, Pdrg1, Pofut1, Kif3b, ENSMUSG00000079001, Commd7, Dnmt3b, ENSMUSG00000079000, Mapre1, Cbfa2t2, 1700003F12Rik, Pxmp4, Zfp341, ENSMUSG00000097602, Chmp4b, Ahcy, ENSMUSG00000109877, Dynlrb1, Map1lc3a, Trp53inp2, Ggt7, Acss2, Gss,
ENSMUSG00000085010, Trpc4ap, Edem2, Mmp24, Mmp24os1, Nfs1, Romo1, Rbm39, Cnbd2, Scand1, Tgif2, 5730471H19Rik, 5430405H02Rik, Ndrg3, Dsn1, Rpn2, Mroh8, Src, Blcap, Ralgapb, Slc32a1, Gm14204, Gm14205, Actr5, Sack1d,
Dhx35, Mafb, Gm14221, Top1, Plcg1, Zhx3, Lpin3, Gm16751, Fitm2, ENSMUSG00000053353, Pkig, Kcnk15, Ywhab, Dbndd2, Pigt, Ube2c, ENSMUSG00000086453, Snx21, Zswim1, Pltp, Pcif1, Zfp335, Zfp335os, Mmp9, Ncoa5,
Elmo2, Trp53rka, Eya2, Zmynd8, Ncoa3, Gm11464, Sulf2, Prex1, Trp53rkb, Znfx1, Zfas1, Gm25878, ENSMUSG00000098430, Kcnb1, 1110018N20Rik, Rnf114, Spata2, Snai1, A530013C23Rik, Pard6b, Adnp, Mocs3, Dpm1, ENSMUSG00000093752, Kcng1,
Nfatc2, Tshz2, Pfdn4, Gm16796, Mims2, Bmp7, Rae1, Rbm38, Gm20490, Ankrd60, Rab22a, Ppp4r1l-ps, Gnasas1, Nelfcd, Prelid3b, Sycp2, Taf4, 4921531C22Rik, Lsm14b, Psma7, Ss18l1, Lama5, Rps21, Mir3091, Slco4a1,
Ogfr, Gid8, Kcnq2, Lime1, Dnajc5, Samd10, Sox18, Rgs19, Pex2, Tpd52, Fabp5, Zfand1, Snx16, Lrrcc1, E2f5, Rbis, Ca2, Ythdf3, Armc1, Mtfr1, ENSMUSG00000048106, Hps3, Tbl1xr1, Nceh1, Eif5a2,
1700112D23Rik, Gpr160, Prkci, Zmat3, Zfp639, Mfn1, Ndufb5, Mrpl47, Usp13, Ttc14, Fxr1, Gm43077, Dcun1d1, ENSMUSG00000085655, Acad9, Zfp267, Anxa5, 1810062G17Rik, Mir7009, Smim43, Exosc9, Trpc3, Bltp1, Afg2a, Nudt6,
Spry1, Gm42922, Fat4, Intu, Hspa4l, Plk4, Abhd18, 6430590A07Rik, Gm29230, Elf2, Ndufc1, 5031434O11Rik, Maml3, Foxo1, Gm20402, Cog6, Ufm1, Supt20, Exosc8, Alg5, Rfxap, Ccna1, 4931419H13Rik, Spart, Nbea,
Rnf13, Serp1, Eif2a, Selenot, Med12l, Gm43570, ENSMUSG00000036381, P2ry1, ENSMUSG00000102564, ENSMUSG00000103502, Dhx36, ENSMUSG00000103905, Gmps, ENSMUSG00000048916, Tiparp, 4931440P22Rik, Mir8120, Ccnl1, Gm37305, Rsrc1, Mlf1, Rarres1, Mfsd1, Schip1, 1110032F04Rik,
Gm17641, Kpna4, Nmd3, Golim4, Gm37256, Rapgef2, 6430573P05Rik, Fnip2, 4930589L23Rik, Ppid, Pdgfc, Sfrp2, Tlr2, Fhdc1, ENSMUSG00000074513, Fbxw7, Glt28d2, Gm37240, Dclk2, Fcrl1, Etv3, Arhgef11, ENSMUSG00000093230, Pear1, Hdgf,
Mrpl24, Nes, Bcan, Naxe, Mef2d, Mex3a, Mir1905, Ssr2, Arhgef2, ENSMUSG00000093390, Rit1, Msto1, Clk2, Scamp3, Mtx1, Thbs3, Slc50a1, Efna4, ENSMUSG00000097004, Adam15, Zbtb7b, Pygo2, Chrnb2, Ube2q1, 4632404H12Rik,
Il6ra, Gm42809, Atp8b2, Ltap1, Ubap2l, Gm53012, Crtc2, Slc27a3, S100a2, S100a10, Them4, Tdrkh, ENSMUSG00000097515, Gm42463, Mrpl9, Oaz3, Gm43774, Cgn, Rfx5, Pip5k1a, Gabpb2, Mindy1, Arnt, Mcl1, Adamtsl4,
Rprd2, Prpf3, Gm26594, Ciart, Anp32e, Plekho1, Otud7b, ENSMUSG00000097299, ENSMUSG00000097539, ENSMUSG00000064796, Terc, Txnip, Lix1l, Pex11b, Gm42957, Nudt17, Rnf115, Polr3c, Gphr, Gja5, Chd1l, Gm43075, Pde4dip, Wars2, Gdap2,
Wdr3, Ptgfrn, Igsf3, Atp1a1, Slc22a15, Tspan2, Tspan2os, Dennd2c, Trim33, Syt6, Dclre1b, Ap4b1, Gm43064, ENSMUSG00000088016, Magi3, Mov10, Kcnd3, Kcnd3os, Ddx20, Dram2, Cept1, Kcna3, Rbm15, Kcnc4, Slc6a17,
Ahcyl1, Ampd2, Sypl2, ENSMUSG00000105961, Sort1, Gm12523, Celsr2, ENSMUSG00000088185, Tmem167b, Clcc1, Stxbp3, Slc25a24, Gm19391, Vav3, Rnpc3, Extl2, Slc30a7, Gm26358, Slc35a3, Agl, Ptbp2, Cnn3, F3, Gm43823, Arhgap29,
ENSMUSG00000057359, Mir760, ENSMUSG00000105057, Fnbp1l, Prss12, ENSMUSG00000105784, Gm43010, Neurog2, Tifa, Pitx2, Gar1, Pla2g12a, Casp6, Mcub, Ostc, Lef1, Lef1os1, Cyp2u1, ENSMUSG00000097761, Aimp1, Tbck, Npnt, Ppa2, Gm43254, Tet2,
Gm42567, Cenpe, Cisd2, Ube2d3, 4930539J05Rik, Nfkb1, Slc39a8, Ppp3ca, H2az1, ENSMUSG00000105676, Dnajb14, Lamtor3, Gm43689, Dapp1, Trmt10a, Mttp, Adh5, Metap1, Tspan5, Stpg2, Pdlim5, Gbp3, Gm43445, Sh3glb1, Odf2l,
Ddah1, 2410004B18Rik, Syde2, Spata1, Gng5, Gm43573, Gipc2, ENSMUSG00000097293, Fubp1, Usp33, Gm40182, Gm43400, Acadm, Cryz, Tyw3, Ptger3, Srsf11, Lrrc40, Gm43362, Penk, ENSMUSG00000085996, Sdcbp, Tox, Ca8, Rab2a,
Chd7, Asph, ENSMUSG00000092724, Gdf6, Ndufaf6, Trp53inp1, Ccne2, Rad54b, Pdp1, 1700123M08Rik, Cibar1, Otud6b, Pip4p2, Decr1, Ripk2, Parail, Cpne3, Nkain3, Usp45, Coq3, Fbxl4, Mms22l, Klhl32, Ndufaf4, Bach2,
ENSMUSG00000081592, Lyrm2, Ankrd6, Rragd, Ube2j1, 4933421O10Rik, Pm20d2, Rngtt, Gm11934, Cnr1, Spaca1, Rars2, Orc3, Slc35a1, Lingo2, Aco1, Topors, Ndufb6, B4galt1, Nfx1, Aqp3, Ube2r2, Ubap2, Galt, Stoml2,
Unc13b, Rusc2, Tesk1, Arhgef39, Hint2, Reck, Glipr2, Clta, Rnf38, Zcchc7, Zbtb5, 1700055D18Rik, Exosc3, Shb, Igfbpl1, Tdrd7, Ncbp1, Tstd2, ENSMUSG00000087383, Anp32b, Nans, Trim14, Gm16731, Coro2a, Galnt12,
Tgfbr1, Nr4a3, Stx17, Erp44, Invs, Pgap4, Rnf20, Nipsnap3b, Lexis1, Slc44a1, Fsd1l, Tmem38b, ENSMUSG00000084404, Klf4, Elp1, Abitram, Ctnnal1, Lpar1, Zkscan16, Dnajc25, ENSMUSG00000092345, Susd1, Ptbp3, ENSMUSG00000046145, E130308A19Rik,
Inip, Slc31a2, Wdr31, Hdhd3, Whrn, Atp6v1g1, Trim32, Cdk5rap2, C630043F03Rik, Ttc39b, Ccdc171, Cntln, Rraga, Acer2, Mllt3, Gm12631, Hacd4, ENSMUSG00000094498, Gm13283, Cdkn2a, Cdkn2b, Elavl2, Tusc1, Ift74, Jun,
Nfia, 0610025J13Rik, Tm2d1, ENSMUSG00000088548, Kank4, Dock7, Atg4c, Foxd3, ENSMUSG00000092763, Ror1, Jak1, Dnajc6, Sgip1, Plpp3, Gm12730, Usp24, Dhcr24, Cimap2, Gm12802, Tmem59, Tceanc2, Magoh, Czib, Scp2, Zyg11a,
Shisal2a, Gpx7, Tut4, ENSMUSG00000083783, Orc1, Prpf38a, Zfyve9, Txndc12, Btf3l4, Kti12, Osbpl9, Eps15, Rnf11, 9630013D21Rik, Cdkn2c, Bend5, Foxd2, Foxe3, Tal1, Efcab14, Atpaf1, Mob3c, Mknk1, Dmbx1, Faah,
Lurap1, Ipp, Gpbp1l1, Nasp, Tesk2, Hpdl, Ptch2, Dynlt4, Btbd19, Plk3, Rps8, Gm26330, Snord55, ENSMUSG00000095676, Eri3, Slc6a9, Atp6v0b, Ipo13, St3gal3, Hyi, Elovl1, Cdc20, Slc2a1, Zfp691, Svbp,
P3h1, AU022252, Ybx1, Gm37817, Foxj3, Frg2f1, Hivep3, Foxo6, Scmh1, Ctps1, Cited4, Rims3, Zmpste24, Trit1, Heyl, Pabpc4, Bmp8a, Pou3f1, ENSMUSG00000098760, Fhl3, Gm12915, Yrdc, 1110065P20Rik, Maneal, 1700125G02Rik,
Snip1, Meaf6, Gm12932, Grik3, Mrps15, Eva1b, Mnmip1, Map7d1, Trappc3, Col8a2, Adprs, Ago3, Ago1, 5730409E04Rik, Tfap2e, Zmym4, Smim12, Gja4, Zfp362, Trim62, Rnf19b, 1700086P04Rik, Hpca, Yars1, S100pbp,
Nhsl3, Rbbp4, Zbtb8os, Zbtb8a, Bsdc1, Tssk3, Fam229a, Marcksl1, Tmem234, Eif3i, Tmem39b, Ptp4a2, Spocd1, Serinc2, Pum1, Ptpru, Srsf4, Tmem200b, Gm50475, Epb41, ENSMUSG00000070717, Oprd1, Taf12, Rab42, Rcc1,
Snora73b, Phactr4, Sesn2, Gm12981, Dnajc8, Ppp1r8, Fam76a, Ahdc1, Gpr3, Map3k6, Wdtc1, Slc9a1, Mir5122, Trnp1, Kdf1, Nudc, Gpn2, Pigv, Arid1a, Hmgn2, Dhdds, Cd52, Ubxn11, Sh3bgrl3, Zfp593,
Stmn1, ENSMUSG00000092812, Aunip, Mtfr1l, Tmem50a, Rsrp1, Runx3, Mir700, Rcan3, Srsf10, Gale, E2f2, Tcea3, ENSMUSG00000066178, Zbtb40, Wnt4, Hspg2, Alpl, Ddost, AB041806, Mul1, Micos10, Akr7a5, Slc66a1, Mrto4,
Emc1, Iffo2, Rcc2, Padi4, Padi2, Sdhb, Atp13a2, Necap2, Szrd1, Fbxo42, Epha2, Zbtb17, ENSMUSG00000048406, Dnajc16, Casp9, Prdm2, Vps13d, Tnfrsf1b, Tnfrsf8, ENSMUSG00000095054, Mfn2, Plod1, 2510039O18Rik, Mthfr, Clcn6,
Mad2l2, Fbxo6, Disp3, Ubiad1, Mtor, Tardbp, Pex14, Pgd, Kif1b, Ctnnbip1, Gm24381, Pik3cd, Gpr157, Rere, Errfi1, 1700045H11Rik, Per3, Phf13, Nol9, Tas1r1, Espn, Acot7, Hes3, Icmt, A430005L14Rik,
Dffb, Cep104, Lrrc47, Trp73, Megf6, ENSMUSG00000097871, Ttc34, Hes5, Gm20421, Pank4, Pex10, Rer1, Morn1, Faap20, Prkcz, Gabrd, Gnb1, Slc35e2, Fndc10, Tmem240, 1500002C15Rik, Atad3a, Atad3aos, Mrpl20, Ccnl2,
Aurkaip1, Dvl1, Ints11, Cptp, C1qtnf12, Sdf4, B3galt6, AW011738, Plekhn1, Samd11, ENSMUSG00000111895, Fam133b, Gm43017, Pex1, Rbm48, Gatad1, Akap9, Cyp51, Fzd1, Cldn12, Steap1, Adam22, Dbf4, Slc25a40, Abcb1a,
Abcb1b, Gm5106, Dmtf1, Gm29254, Phtf2, Tmem60, Gsap, Fam185a, Ccdc146, Pmpcb, Reln, Orc5, 6030443J06Rik, A930003O13Rik, Lhfpl3, ENSMUSG00000106269, Gm43058, 5031425E22Rik, ENSMUSG00000095205, Hycc1, Slc4a2, Fastk, Agap3, Smarcd3, Wdr86,
Galnt11, ENSMUSG00000054116, Actr3b, Paxip1, Insig1, Gm26608, Rbm33, Rnf32, Lmbr1, ENSMUSG00000097561, Nom1, Ube3c, Il6, Tyms, Selenoi, Kcnk3, Dpysl5, Tmem214, Agbl5, Khk, Cgref1, Preb, ENSMUSG00000101678, Gtf3c2, Zfp513,
Ppm1g, Krtcap3, Fndc4, Rbks, Babam2, Ppp1cb, ENSMUSG00000107277, Prr14l, Ywhah, Ctbp1, Maea, Nkx1-1, Slbp, ENSMUSG00000106834, Tmem129, Tacc3, Fgfr3, Letm1, Nsd2, Nicol1, Nat8l, Zfyve28, Cfap99, Tnip2, Slc75a1,
Nop14, Grk4, Lrpap1, Ablim2, Afap1, Sorcs2, Grpel1, 2210406O10Rik, Tada2b, Cfap184, Tbc1d14, Bloc1s4, Gm43701, Mrfap1, Man2b2, Jakmip1, Crmp1, Stx18, Nsg1, Zbtb49, Lyar, Otop1, Wdr1, Zfp518b, Nkx3-2,
Bod1l, Fbxl5, Gm43182, Tapt1, Gm42984, Lap3, Fam184b, 9630001P10Rik, Ncapg, 1600023N17Rik, Lcorl, ENSMUSG00000105459, ENSMUSG00000029089, Adgra3, Gm42460, Dhx15, 9230114K14Rik, Sepsecs, Pi4k2b, Anapc4, Smim20, Rbpj, Tbc1d19, Stim2, Arap2,
Pgcka1, Rell1, 5830416I19Rik, Pgm2, C030018K13Rik, ENSMUSG00000097640, ENSMUSG00000106205, Fam114a1, Mir574, Tmem156, Klhl5, Ugdh, N4bp2, ENSMUSG00000106978, Nsun7, Tmem33, Gm40314, Slc30a9, Bend4, ENSMUSG00000097840, Shisa3, ENSMUSG00000106947, Atp8a1, Gm5108, Guf1,
ENSMUSG00000107291, Gnpda2, Gm42569, Zar1, Gm43717, Slain2, ENSMUSG00000052154, Slc10a4, Gm42571, Fryl, Sgcb, Gm43799, Snora26, Dancr, Gm43416, Scfd2, Fip1l1, Pdgfra, Gm42802, Tmem165, Clock, Gm7467, Cep135, Cracd, ENSMUSG00000103529,
Ppat, Paics, Srp72, Hopx, ENSMUSG00000087541, Rest, Mir5098, Polr2b, Noa1, Igfbp7, Uba6, Ythdc1, Utp3, Mob1b, Dck, Slc4a4, Adamts3, Gm9958, Mthfd2l, Areg, Gm19619, Rchy1, Thap6, G3bp2, ENSMUSG00000088949,
Naaa, Sowahb, 2010109A12Rik, Ccni, Cnot6l, Anxa3, Gm42602, Gm42601, Paqr3, Antxr2, Gm42759, Prdm8, ENSMUSG00000045238, Vamp9, Enoph1, Hnrnpdl, 5430416N02Rik, ENSMUSG00000098711, ENSMUSG00000098793, Gm42690, ENSMUSG00000088742, Coq2, Mrps18c, Helq, Gm43511,
Abraxas1, Gm43514, Nkx6-1, Cds1, Ptpn13, 1700016H13Rik, Klhl8, Thoc2l, Gbp9, Lrrc8c, Lrrc8d, Rps15a-ps5, Zfp326, ENSMUSG00000099061, Gm29464, Zfp644, Gm28039, Hfm1, Cdc7, Tgfbr3, Glmn, Rpap2, Gm26692, ENSMUSG00000105421, Gfi1,
ENSMUSG00000090030, Gm43592, Evi5, Dr1, Pigg, Gm43081, Fgfrl1, Gtpbp6, Ankle2, ENSMUSG00000104970, Pgam5, Pole, Pxmp2, Galnt9, Ddx51, Noc4l, Ulk1, Chek2, Hscb, ENSMUSG00000099130, Tpst2, Tfip11, Sez6l, 2900026A02Rik, Sgsm1,
Ficd, Sart3, Iscu, Gm17122, Svop, Ung, Mmab, Mvk, Gltp, Tchp, Ankrd13a, 4930515G01Rik, Unc119b, Coq5, Dynll1, ENSMUSG00000086368, Triap1, Gatc, Pxn, Rplp0, Prkab1, Pebp1, Ksr2, Tesc, Gm42545,
Spring1, Rnft2, Rbm19, Lhx5, Lhx5as1, Drc10, Ddx54, Rita1, Dtx1, Adam1b, ENSMUSG00000104999, Acad10, Brap, Sh2b3, Pheta1, ENSMUSG00000104719, Cux2, Ppp1cc, Fam216a, Gpn3, Anapc7, Ift81, P2rx4, Rnf34, Kdm2b,
Tmem120b, Rhof, Psmd9, Bcl7a, ENSMUSG00000087336, Il31, Diablo, Vps33a, Clip1, Hcar2, Denr, Ccdc62, Vps37b, ENSMUSG00000106261, Abcb9, Tmed2, Atp6v0a2, Ccdc92, Zfp664, Scarb1, Ubc, Gm10382, Aacs, Slc15a4, Gm43474,
Stx2, Sfswap, ENSMUSG00000104873, Mmp17, Zfp11, Sumf2, Chchd2, Vkorc1l1, Crcp, Tpst1, Rabgef1, Castor2, Gm15627, Rcc1l, B230377A18Rik, Eif4h, Abhd11, Gm43372, Stx1a, Bud23, Dnajc30, Vps37d, Mlxipl, Tbl2, Fzd9,
Pom121, Tmem120a, Styxl1, Mdh2, Ssc4d, Polr2j, Lrwd1, Sh2b2, Cux1, Plod3, Znhit1, Actl6b, Sap25, Irs3, Sp110-ps2, Nyap1, Ppp1r35, Zcwpw1, Pilrb1, ENSMUSG00000106478, Pilrb2, Gm43495, Zscan21, Cops6, Mblac1,
Trappc14, 6330418K02Rik, Gpc2, Stag3, Gm43720, Zfp157, Pdgfa, 6330403L08Rik, Sun1, ENSMUSG00000106127, Adap1, Cox19, Gpr146, Ints1, Mafk, Mad1l1, Snx8, Eif3b, Chst12, Ttyh3, Iqce, Amz1, Gna12, Card11, ENSMUSG00000093344,
Sdk1, Foxk1, Radil, Slc29a4, ENSMUSG00000097559, Fbxl18, Rnf216, Zfp12, Zfp316, BC030343, Ints15, Gm42501, Grid2ip, Rac1, Cyth3, Usp42, Eif2ak1, Aimp2, ENSMUSG00000079109, Tecpr1, Gm43267, Baiap2l1, Dmrt1i, Nptx2, Arpc1a,
Ptcd1, Cpsf4, Rnf6, Rpl21, Rasl11a, Flt3, Gm26597, Pan3, Slc46a3, Hmgb1, ENSMUSG00000107271, Gm20488, B3glct, Kl, Casd1, Slc25a13, Sem1, Dlx6, Asns, C1galt1, Mios, Rpa3, Umad1, Gm45062, Glcci1,
Tmem106b, Tmem168, Smim30, 1110019D14Rik, Foxp2, Mdfic, ENSMUSG00000098567, ENSMUSG00000098874, Ing3, Cadps2, Ndufa5, Asb15, Grm8, ENSMUSG00000043340, Gm42547, Zfp800, Snd1, Impdh1, Kcp, ENSMUSG00000097137, Tnpo3, Smo, Smkr-ps, Rncr4, Klhdc10,
Cep41, Mest, Copg2, ENSMUSG00000085321, Mkln1, Mkln1os, Podxl, Plxna4, Slc35b4, Agbl3, Tmem140, Cyren, Nup205, Mtpn, Creb3l2, ENSMUSG00000107035, Trim24, D630045J12Rik, Zc3hav1l, Zc3hav1, Ubn2, Fmc1, Luc7l2, Parp12, 4930599N23Rik,
Kdm7a, Gm49041, Mkrn1, Gm10244, Dennd2a, Adck2, Ndufb2, Gm16272, Braf, Mrps33, Tmem178b, Gm26833, Agk, Dennd11, Trbv1, Gm38276, Trbv5, Trbv19, Trbv31, Ephb6, Casp2, Tpk1, Cul1, ENSMUSG00000052241, Ezh2,
Gm25283, Rny3, Zfp786, Zfp282, ENSMUSG00000092928, Krabd3, Gm16630, Zfp467, Repin1, Gm44965, Gimap9, Gimap5, Malsu1, Tra2a, Ccdc126, Spmip4, Mir148a, Nfe2l3, Hnrnpa2b1, Cbx3, Hoxa2, Hoxa9, Hoxa10, Hoxa11, ENSMUSG00000086427,
ENSMUSG00000098717, ENSMUSG00000098435, Hibadh, Creb5, Chn2, 9130019P16Rik, Wipf3, Plekha8, Ggct, Pde1c, Kbtbd2, ENSMUSG00000108080, Fkbp9, Vmn1r4, Pyurf, Abcg2, Herc3, Smarcad1, Qrfprl, Ndnf, Prdm5, ENSMUSG00000085689, 2610300M13Rik, Gng12, ENSMUSG00000053442,
Gm4761, Tacstd2, Rpia, Eif2ak3, Krcc1, Mir8112, Rmnd5a, Chmp3, ENSMUSG00000107406, Ptcd3, St3gal5, 0610030E20Rik, Gm45051, Tmem150a, Ggcx, Mat2a, Particl, Capg, Tcf7l1, Tmsb10, Suclg1, Pole4, Sema4f, Pcgf1, ENSMUSG00000079511,
Ccdc142, Wbp1, Gm44287, 1700003E16Rik, Wdr54, Mthfd2, Gm43890, Bola3, Tet3, B230319C09Rik, Vax2, Vax2os, ENSMUSG00000098848, Paip2b, Exoc6b, Spr, Sfxn5, Rab11fip5, Egr4, Alms1, Dusp11, 4930553P18Rik, Timcc, Tia1, Gm44369,
Mxd1, Gmcl1, Gm44036, Anxa4, Aak1, ENSMUSG00000108118, Efcc1, Gm44210, Rab43, Cnbp, ENSMUSG00000107798, Hmces, Gm26636, Rpn1, Sec61a1, Gm44430, Mgll, ENSMUSG00000097730, ENSMUSG00000107432, Tpra1, Plxna1, Chchd6, Txnrd3, Zxdc, Iqsec1,
Nup210, Hdac11, Xpc, Lsm3, Mrps25, ENSMUSG00000045095, Slc25a26, Lrig1, Kbtbd8, ENSMUSG00000085413, Suclg2, Gm44065, Mitf, Gm20696, Eif4e3, Rybp, Ppp4r2, Pdzrn3, Edem1, Oxtr, Rad18, Setd5, Gt(ROSA)26Sor, Ogg1, Gm15492,
Tada3, Ttll3, Jagn1, Vhl, Hrh1, Atg7, Tsen2, Mkrn2, H1f8, Marchf8, Gm44957, Zfp422, Cxcl12, Zfp637, ENSMUSG00000042087, Fxyd4, Csgalnact2, Bms1, Dcp1b, Fbxl14, Wnt5b, Gm16199, Wnk1, B4galnt3, Kdm5a,
Tmem121b, Bid, Iqsec3, Foxj2, Gm26826, Necap1, Lpcat3, Atn1, Gm45234, Eno2, P3h3, Gpr162, Ptms, ENSMUSG00000055818, Mlf2, Zfp384, Chd4, Nop2, Iffo1, Ccnd2, Cracr2a, Tead4, Tulp3, Gm26770, Gm44000,
Cd69, Gm43914, Smim10l1, Lrp6, Borcs5, ENSMUSG00000108196, Dusp16, Gpr19, 2810454H06Rik, Cdkn1b, Lockd, Hebp1, Emp1, H4c16, Gm43969, H2aj, ENSMUSG00000105415, Rerg, Eps8, Strap, Plekha5, Pyroxd1, Recql, Golt1b, C2cd5,
Bcat1, Irag2, Etfrf1, Kras, Gm15706, Gm43909, Bhlhe41, Itpr2, Fgfr1op2, Ints13, Stk38l, Mrps35, Klhl42, Pthlh, Ccdc91, ENSMUSG00000072660, Ergic2, 4732416N19Rik, Ipo8, 2610017A05Rik, Caprin2, ENSMUSG00000085355, Dennd5b, Bicd1, Tsen34,
Mboat7, Lair1, Ttyh1, Leng9, Ppp1r12c, Ppp6r1, Gm44878, Tmem238, Ube2s, Zfp628, Zfp784, Zfp580, U2af2, Gm45133, Epn1, Rasl2-9, Gm45069, Zfp28, Zfp418, ENSMUSG00000098900, ENSMUSG00000110105, Zfp606, Zscan18, Zfp329, Rps5,
Rnf225, Zfp324, Zfp446, Zbtb45, Ube2m, Lig1, Zswim9, Nop53, ENSMUSG00000093249, Kptn, Meis3, Dhx34, Sae1, Zc3h4, Tmem160, Slc1a5, Strn4, Fkrp, Dact3, 9330104G04Rik, Ptgir, Calm3, ENSMUSG00000074355, Irf2bp1, Sympk,
Foxa3, Six5, Ppp1r13l, Gemin7, Zfp296, Relb, Lncob1, Bcam, Gm26600, Bcl3, Zfp180, Smg9, Zfp428, Xrcc1, Atp1a3, Zfp574, Pou2f2, Gsk3a, Erf, Pafah1b3, Tmem145, Lipe, 4732471J01Rik, Bckdha, Exosc5,
Tgfb1, Hnrnpul1, Itpkc, Gm20479, Sertad1, Pld3, 2310022A10Rik, Akt2, Ttc9b, Map3k10, Psmc4, Dyrk1b, Eid2b, Timm50, Supt5, Rps16, ENSMUSG00000077711, Zfp36, Paf1, Med29, Fbxo27, Mrps12, Sars2, Sirt2, Nfkbib,
Gm44702, ENSMUSG00000109307, Yif1b, Ppp1r14a, Zfp790, Zfp82, Gm26920, Zfp566, Tbcb, Polr2i, 1700020L13Rik, Wdr62, ENSMUSG00000109467, Arhgap33, Kmt2b, Mir3569, ENSMUSG00000097750, Fxyd5, Gramd1a, Wtip, Uba2, Pdcd2l, Garre1, Kctd15, Cebpg,
ENSMUSG00000108333, Cebpa, Gm45091, Slc7a10, Rhpn2, Rgs9bp, Ankrd27, Dpy19l3, Zfp507, E130304I02Rik, Zfp536, Uri1, Ccne1, Plekhf1, Zfp715, Zfp719, 1700028J19Rik, Gm28496, Josd2, Pold1, Atf5, ENSMUSG00000074141, Nup62, Med25, ENSMUSG00000109198,
ENSMUSG00000109111, Gm15545, Prmt1, Scaf1, Rpl13a, Pih1d1, Aldh16a1, Slc6a21, Ppfia3, Mtag2, Gm45619, Lin7b, Bax, Bcat2, Sphk2, ENSMUSG00000003271, Cyth2, Gm45444, Grin2d, Nomo1, Myod1, Sergef, Gtf2h1, Hps5, Ldha,
Tsg101, Misfa, Tmem86a, Gm45474, Ptpn5, Zdhhc13, Nav2, Htatip2, Fancf, Gas2, Tubgcp5, Nipa2, ENSMUSG00000087178, Nipa1, Ube3a, Gm44718, Klf13, Mtmr10, Gm45212, Fan1, Nsmce3, Snrpa1, Selenos, Gm45081, Chsy1,
Aldh1a3, Asb7, Lins1, Adamts17, ENSMUSG00000109329, Lrrc28, Synm, Gm45102, Chaserr, Fam174b, ENSMUSG00000091890, Slco3a1, Sv2b, 1500012K07Rik, Akap13, Klhl25, Det1, ENSMUSG00000108791, Aen, Mfge8, Abhd2, ENSMUSG00000108387, ENSMUSG00000108616, Ticrr, Kif7,
Pex11a, Wdr93, Mesp1, Mesp2, Idh2, Sema4b, Cib1, Gdpgp1, Ttll13, Ngrn, Prc1, Gm44851, Crtc3, Zscan2, Wdr73, Sec11a, Zfp592, Pde8a, Rps17, Ap3b2, Homer2, Ramac, Gm45845, Tm6sf1, Efl1,
Saxo2, ENSMUSG00000109383, Mex3b, Abhd17c, ENSMUSG00000097016, Ctxnd1, Ctsc, Gm44704, Tmem135, Gm44995, Gm44996, Eed, E230029C05Rik, Picalm, 2310010J17Rik, Crebzf, Tmem126a, Gm44907, Tmem126b, Pcf11, Tenm4, Usp35, Rsf1, Aamdc, Capn5,
ENSMUSG00000097749, Acer3, Tsku, Emsy, Wnt11, Uvrag, Gm45185, Dgat2, Map6, Gdpd5, ENSMUSG00000097974, Rnf169, Lipt2, Pgm2l1, Gm34821, Ppme1, C2cd3, Ucp2, Mrpl48, Fchsd2, ENSMUSG00000110239, Gm45548, ENSMUSG00000110301, Art2b, Clpb,
ENSMUSG00000073985, Numa1, Nup98, Trim5, Trim12a, Gm15133, Trim12c, Gm45885, Cavin3, Gm45667, Apbb1, Arfip2, ENSMUSG00000089847, Gm45799, Rrp8, Ilk, ENSMUSG00000086414, Syt9, Rpl27a, Tmem9b, 4930431P19Rik, Nrip3, Dennd5a, Ipo7, Ampd3,
B430319F04Rik, Eif4g2, Tead1, ENSMUSG00000085945, Btbd10, Gm45614, Far1, Spon1, Rras2, Copb1, Pde3b, 4933406I18Rik, Snord14a, Rps13, Gm44777, Pik3c2a, ENSMUSG00000108461, Gm45153, Rps15a, Arl6ip1, Syt17, Tmc7, Knop1, Iqck, Gprc5b,
Thumpd1, ENSMUSG00000109404, Gm45112, Eef2k, Polr3e, Hs3st2, ENSMUSG00000108351, ENSMUSG00000053081, Usp31, Scnn1g, Cog7, Gm44987, Gga2, Ubfd1, Ears2, Prkcb, Rbbp6, ENSMUSG00000108452, Arhgap17, Kdm8, Katnip, Gtf3c1, Xpo6, Sbk1, Rabep2,
Eif3c, Nupr1, Sgf29, 2510046G10Rik, Coro1a, Mapk3, Taok2, Kctd13, Pagr1a, ENSMUSG00000108617, Cd2bp2, Tbc1d10b, Dctpp1, Sephs2, Gm44729, Zfp688, Prr14, Srcap, 1700008J07Rik, Bcl7c, Mir762, Orai3, Gm21974, Vkorc1, Prss36,
Fus, Bag3, Inpp5f, Gm43580, Sec23ip, Gm44672, Plekha1, ENSMUSG00000086108, Htra1, 2310057M21Rik, Pstk, Acadsb, Ikzf5, Gpr26, Oat, Eef1akmt2, Abraxas2, Edrf1, 5830432E09Rik, Ebf3, 9430038I01Rik, Bnip3, Stk32c, Utf1, Zfp511,
Tubgcp2, Echs1, Paox, Mtg1, Bet1l, Ric8a, Sirt3, Psmd13, B4galnt4, Sigirr, Ptdss2, Rnh1, Rassf7, Mir210, Phrf1, Tmem80, Deaf1, Taldo1, Slc25a22, Pnpla2, Gm10575, Chid1, Ap2a2, Tollip, Brsk2,
Mob2, Igf2, Igf2os, Ascl2, Cd81, R74862, Tnfrsf23, Dhcr7, Ppfia1, ENSMUSG00000073778, Fadd, Fgf4, Insr, Pex11g, Camsap3, Trappc5, Gm45231, Evi5l, Snapc2, Timm44, Ccl25, Efnb2, ENSMUSG00000040467, Arglu1, Mir7654,
ENSMUSG00000085573, Arhgef7, Atp11a, Grtp1, ENSMUSG00000099338, ENSMUSG00000107531, Tfdp1, Upf3a, Champ1, Coprs, Tdrp, Dlgap2, Kbtbd11, Gm37844, Xkr5, Gm10060, 6820431F20Rik, Atp7b, Alg11, Ckap2, Vps36, Slc25a15, 1810012K16Rik, Mrps31, Gm45453,
Smim19, Slc20a2, Vdac3, Polb, Ikbkb, Ank1, Gm15816, Gpat4, ENSMUSG00000103925, Gins4, Adam9, Tm2d2, Htra4, Tacc1, Fgfr1, Letm2, ENSMUSG00000043794, Nsd3, Ddhd2, Gm17484, Hgsnat, Fnta, Erlin2, Adgra2, Eif4ebp1,
Dusp26, Wrn, Purg, Ppp2cb, Saraf, Dusp4, Ppp1r3b, Gm45469, Mfhas1, Cldn23, Prag1, Fgf20, Micu3, Mir7666, Zdhhc2, Mtus1, Asah1, Lrp2bp, Ankrd37, Snx25, Gm15634, Slc25a4, Acsl1, Cenpu, Gm16675,
Stox2, Ing2, ENSMUSG00000074357, Cdkn2aip, E030037K01Rik, Dctd, Neil3, Spcs3, Fbxo8, Cep44, Sap30, Hmgb2, Nek1, Cpe, Tmem192, Gm45242, Tma16, Naf1, Csgalnact1, Ints10, Atp6v1b2, Slc18a1, Gm25661, ENSMUSG00000111594, Zfp964,
Gmip, Pbx4, Tssk6, Yjefn3, Sugp1, Mau2, Nr2c2ap, Homer3, ENSMUSG00000087408, Upf1, Crtc1, Klhl26, Crlf1, Uba52, Ell, Ssbp4, Gm45546, Pgpep1, Jund, ENSMUSG00000080058, Mpv17l2, Pik3r2, ENSMUSG00000100691, Mast3, Arrdc2,
Slc5a5, Rpl18a, Myo9b, Haus8, Ocel1, Nr2f6, Dda1, Ano8, Gtpbp3, Ccdc194, Tmem221, Pgls, Unc13a, Jak3, Tpm4, Rab8a, Gm16091, Klf2, Eps15l1, Gm45779, Med26, ENSMUSG00000093276, Hmox1, Arhgap10, ENSMUSG00000097882,
Prmt9, Tmem184c, Slc10a7, Rbmxl1, Smad1, Anapc10, Abce1, Smarca5, Gab1, ENSMUSG00000109587, Rnf150, Elmod2, Scoc, Tecr, Dnajb1, Pkn1, Adgre5, Adgrl1, Prkaca, Il27ra, Rfx1, C330011M18Rik, Gm26887, Mri1, Cacna1a,
Ier2, Gm50464, Nacc1, Gcdh, Mast1, Junb, Trir, Tnpo2, Dhps, Vps35, Orc6, 4921524J17Rik, 1700051O22Rik, Gpt2, Dnaja2, Neto2, Mir8109, ENSMUSG00000098434, Tent4b, Adcy7, Brd7, Nkd1, Rbl2, Aktip, ENSMUSG00000046413,
Amfr, Bbs2, Mt3, Gm45774, Mt1, Nlrc5, ENSMUSG00000097194, Cpne2, Arl2bp, Pllp, Cx3cl1, Polr2c, Adgrg1, Usb1, Zfp319, Mmp15, Gins3, Ndrg4, Cnot1, 4930513N10Rik, ENSMUSG00000110661, Got2, Tk2, Cmtm4, Ca7,
Pdp2, B3gnt9, Matcap1, ENSMUSG00000110611, E2f4, Elmo3, Fhod1, Slc9a5, Plekhg4, Zdhhc1, Ripor1, Ctcf, Gfod2, Tsnaxip1, Ranbp10, Thap11, Edc4, Slc12a4, Dus2, Ddx28, Nfatc3, Smpd3, Cdh1, Has3, Utp4,
Chtf8, Derpc, Cog8, Nip7, Terf2, Mir7075, Cyb5b, Nfat5, Nob1, Zfhx3, Zfp821, Phlpp2, Gm17344, Zfp612, Cmtr2, Vac14, Ddx19a, Ddx19b, Aars1, ENSMUSG00000084808, Fa2h, Bcar1, Cfdp1, Tmem170, Tmem231,
Maf, Cdyl2, Atmin, Hsbp1, Mlycd, Osgin1, Mbtps1, Dnaaf1, Hsdl1, Klhl36, Zdhhc7, A130014A01Rik, Gse1, Gins2, ENSMUSG00000097773, Cox4i1, Emc8, Gm27021, Irf8, Mthfsd, Map1lc3b, Klhdc4, Slc7a5, ENSMUSG00000074052, Zc3h18
